# Endometrial cancer

Organism: Homo sapiens
Source: PTMsigDB
Category: WikiPathways pathway sites

Proteins with sites that go up (4):
- AKT1 (AKT serine/threonine kinase 1): T308 up
- ELK1 (ETS transcription factor ELK1): S389 up; S383 up; S324 up
- AKT3 (AKT serine/threonine kinase 3): S472 up
- AKT2 (AKT serine/threonine kinase 2): T309 up
